Organism: Canis lupus familiaris
Source: Gene Ontology annotations
Aspect: biological process
Evidence codes: IEA electronic annotation

Genes annotated directly (3):
- DCHS2 (dachsous cadherin-related 2): involved in, IEA
- MRPL17 (mitochondrial ribosomal protein L17): involved in, IEA
- TCAP (titin-cap): involved in, IEA

Further genes annotated to more specific terms (191):
A0A8I3RV69, ACVR1, ADAMTS5, AIRE, ANKRD1, ARHGAP24, ARHGAP35, ASB2, BCL10, BCL2, BMP10, BMP4, BMP7, BMPR1A, BRSK1, BTBD7, CAMSAP3, CCDC40, CD44, CDC42, CELSR1, COL4A1, CRB2, CTNNB1, CTSH,
DAG1, DDR1, DLL4, DLX3, DNAAF1, DNAAF19, DSP, DVL1, DVL2, EDNRA, EFEMP2, ENG, EOMES, EPHA2, FGF1, FGF10, FLRT3, FOXF1, FOXH1, FOXN1, GATA3, GATA4, GATA5, GDF2, GDNF,
GREB1, GREM1, GRHL3, HAND1, HBEGF, HES5, HEY2, HEYL, HS3ST3A1, IFT54, IHH, INTU, IRX3, ISL1, ITGA2, ITGA3, ITGA5, ITGA8, KDF1, KDM6B, KDR, KIF26B, KLK14, KRT10, KRT12,
KRT14, KRT20, KRT23, KRT24, KRT25, KRT26, KRT27, KRT28, KRT31, KRT32, KRT33B, KRT34, KRT35, KRT37, KRT38, KRT39, KRT40, KRT41, KRT9, LAMA1, LGR4, LHX1, LOC489516, LOC609612, LRG1,
LUZP1, MED1, MESP1, MESP2, MET, MKS1, MSGN1, MTHFD1L, MYBPC3, MYL2, MYL3, MYLK, MYLK2, MYO9A, NHERF1, NOG, NOTCH1, NOTCH2, NPHP1, NPHP3, NRARP, NRP2, OPHN1, OSR1, PALS1,
PAX8, PDCD10, PDPN, PERP, PHACTR4, PKD2, PKHD1, PKP2, PLA2G10, PLET1, PODXL, POU4F1, PRICKLE1, PROX1, RAB10, RALA, RASIP1, RHBDF2, RHOA, RHOB, RIPK4, S1PR1, SALL1, SEMA3E, SEMA4C,
SFRP2, SH3BP1, SHOX2, SIX2, SIX3, SLIT2, SMAD4, SMAD7, SMO, SNAI1, SOX10, SOX11, SOX17, SOX8, SOX9, STC1, SYNE4, TAF10, TBX18, TBX19, TBX2, TBX20, TBXT, TGFB1, TGFB2,
TGFBR2, TIE1, TNNC1, TNNT2, TOR1A, TTN, VASP, VCL, WDR1, WNK4, WNT10A, WNT11, WT1, ZDHHC7, ZFPM1, ZFPM2

GO term: tissue morphogenesis
The process in which the anatomical structures of a tissue are generated and organized.
Identifier: GO:0048729
Parent terms: is a anatomical structure morphogenesis; part of tissue development
Child terms with annotated genes: morphogenesis of an epithelium (146); optic vesicle morphogenesis (1); ectodermal digestive tract development (1); mesoderm morphogenesis (15); muscle tissue morphogenesis (36); cartilage morphogenesis (1); ganglion morphogenesis (1); mesenchyme morphogenesis (19); fibrous ring of heart morphogenesis (1)
